Disease: achalasia
Species: Mus musculus
Database: Rat Genome Database disease ontology annotations
Description: An esophageal disease that is characterized by an inability of the esophagus to move food toward the stomach resulting from the lower esophogeal sphincter not fully relaxing during swallowing.
Identifier: DOID:9164
Synonyms: achalasia of cardia; achalasia of esophagus; achalasias; cardiospasm; cardiospasms; esophageal achalasia
Parent terms: is a dyskinesia of esophagus
Child terms with annotated genes: triple-A syndrome (1); Familial Esophageal Achalasia (1); Moyamoya Disease 6 with Achalasia (1); Achalasia-Progeroid Syndrome (1)
Evidence codes: IAGP association of genotype and phenotype; ISO sequence orthology

Genes annotated directly (7):
- Nos1 (nitric oxide synthase 1, neuronal): IAGP from MouseDO
- Lmna (lamin A): IAGP from MouseDO
- Spry2 (sprouty RTK signaling antagonist 2): IAGP from MouseDO
- Vipr1 (vasoactive intestinal peptide receptor 1): onset, ISO PMID:19309439
- Aaas (achalasia, adrenocortical insufficiency, alacrimia): ISO PMID:16098009 | susceptibility, ISO PMID:16098009
- H2-Aa (histocompatibility 2, class II antigen A, alpha): ISO PMID:11837716; ISO from CTD PMID:24997987
- H2-Ab1 (histocompatibility 2, class II antigen A, beta 1): ISO PMID:11837716; ISO from CTD PMID:24997987; ISO PMID:30092016; 1 more

Further genes annotated to more specific terms (3):
- Bud13 (BUD13 homolog)
- Gucy1a1 (guanylate cyclase 1, soluble, alpha 1)
- Gmppa (GDP-mannose pyrophosphorylase A)
